CORUM Protein Complexes
Organism: Homo sapiens
Source: Harmonizome
Proteins participating in complexes by manual literature curation

## Ask1-Traf6 complex, LPS induced
Genes: MAP3K5, TRAF6

## eNOS-HSP90-AKT complex, VEGF induced
Genes: AKT1, HSP90AA1, NOS3

## Artemis-DNA-PK complex
Genes: DCLRE1C, PRKDC

## Ubiquitin E3 ligase (WSB1, TCEB1, TCEB2, CUL5, RBX1)
Genes: CUL5, RBX1, ELOC, ELOB, WSB1

## DNA polymerase alpha
Genes: POLA1, POLA2

## Gamma-secretase-Delta1 complex
A protein complex that is formed by the association of the Notch ligand Delta1 with the gamma-secretase complex. (Gene Ontology, GO_0070764)
Genes: APH1A, DLL1, NCSTN, PSEN1, PSENEN

## Elongator core complex
A heterohexameric protein complex that is involved in modification of wobble nucleosides in tRNA, and exerts direct effects on transcriptional elongation and exocytosis. The complex can associate physically with hyperphosphorylated RNA polymerase II; it contains two discrete heterotrimeric subcomplexes. (Gene Ontology, GO_0033588)
Genes: ELP2, ELP3, ELP1

## CENP-A nucleosome associated complex
Genes: CENPC, CENPH, CENPM, CENPN, CENPT, CENPU

## SLP-76-PLC-gamma-1-VAV complex, alpha-TCR stimulated
Genes: LCP2, PLCG1, VAV1

## TIM (TIMM17ab, TIMM23, TIMM44) complex, mitochondrial
Genes: TIMM17A, TIMM17B, TIMM44

## LAT-GRB2 complex, Fyn-mLck(KA) or Syk kinase activated
Genes: GRB2, LAT

## DNA ligase IV-XRCC4 complex
A eukaryotically conserved protein complex that contains DNA ligase IV and is involved in DNA repair by non-homologous end joining; in addition to the ligase, the complex also contains XRCC4 or a homolog, e.g. Saccharomyces Lif1p. (Gene Ontology, GO_0032807)
Genes: LIG4, XRCC4

## EGFR-CBL-GRB2 complex
Genes: CBL, EGFR, GRB2

## TIM (TIMM9, TIMM10) complex, mitochondrial
Genes: TIMM10, TIMM9

## CIN85-CBL-SH3GL2-EGFR complex, EGF stimulated
Genes: CBL, EGFR, SH3GL2, SH3KBP1

## FACT complex, UV-activated
Genes: CSNK2A1, CSNK2A2, CSNK2B, SSRP1, SUPT16H

## Casein kinase II (beta-dimer, alpha'-dimer)
Genes: CSNK2A2, CSNK2B

## ASF1-interacting protein complex
Genes: ASF1A, ASF1B, CHAF1A, CHAF1B, HIRA, H3C1

## SMURF2-SMAD3-SnoN complex, TGF(beta)-dependent
Genes: SKIL, SMAD3, SMURF2

## Wave-2 complex (Rac-activated)
Genes: ABI1, CYFIP1, NCKAP1, RAC1, WASF2

## Ubiquitin E3 ligase (SKP1A, SKP2, CUL1)
Genes: CUL1, SKP1, SKP2

## Ubiquitin E3 ligase (VHL, TCEB1, TCEB2, CUL2)
Genes: CUL2, ELOC, ELOB, VHL

## Ubiquitin E3 ligase (ASB12, TCEB1, TCEB2, CUL5, RNF7)
Genes: ASB12, CUL5, RNF7, ELOC, ELOB

## RFC core complex
A protein complex containing three of the five subunits of eukaryotic replication factor C, those corresponding to human p40, p38, and p37. (Gene Ontology, GO_0070517)
Genes: RFC2, RFC4, RFC5

## Ubiquitin-protein-ligase (UBE2N, UBE2V2/MMS2)
Genes: UBE2N, UBE2V2

## TFIIH transcription factor complex (ERCC2, ERCC3, GTF2H1, CDK7, CCNH, GTF2H2)
Genes: CCNH, CDK7, ERCC2, ERCC3, GTF2H1, GTF2H2

## G protein complex (Gngt2, Kcnj6, Gnb1)
Genes: GNB1, GNGT2, KCNJ6

## PDGFRA-SHP-2 complex, PDGF stimulated
A protein complex that contains the platelet-derived growth factor alpha receptor (alphaPDGFR; PDGFRA) and the adaptor protein SHP-2, and is involved signaling via the PDGFR signaling pathway. (Gene Ontology, GO_0070718)
Genes: PDGFRA, PTPN11

## MutL-alpha complex
A heterodimer involved in the recognition of base-base and small insertion/deletion mismatches. In human the complex consists of two subunits, MLH1 and PMS2. (Gene Ontology, GO_0032389)
Genes: MLH1, PMS2

## Ubiquitin E3 ligase (Neurl2, Tceb1, Tceb2, Cul5, Rbx1)
Genes: CUL5, NEURL2, ELOC

